Organism: Drosophila melanogaster
Source: FlyEnrichr library GO Biological Process GeneRIF Predicted zscore
Set type: genes predicted for the term from their co-expression with genes already linked to it

Genes (15):
- Akap200 (A kinase anchor protein 200)
- aop (anterior open)
- Cdc42 (Cell division cycle 42)
- chic (chickadee)
- CycY (Cyclin Y)
- emb (embargoed)
- Ge-1 (Ge-1)
- Klp61F (Kinesin-like protein at 61F)
- Lam (Lamin)
- Pabp2 (Pabp2)
- pav (pavarotti)
- SMC1 (Structural maintenance of chromosomes 1)
- Spc105R (Spc105-related)
- tsh (teashirt)
- Vang (Van Gogh)

Gene set: lymph gland crystal cell differentiation (GO:0035170)
